Organism: Homo sapiens
Source: GTRD 20.06 (part 3 of 6)
Method: at least one ChIP-seq meta-cluster of the factor in the promoter, -1000 to +100 bp from the transcription start site

Bound genes, continued:
QPCTL, SGMS2, LENG8, GNAI2, ZFP69B, ENSG00000265179, TMEM268, DCLRE1A, AL035458.2, SCAANT1, AKAP1-DT, ZNF585B, AL357673.2, ENSG00000248092, AFG3L2, SLC38A5, LRRC45, NEK11, SDR16C5, PRRT3, BEX3, HIP1, SAP30BP, SLC5A6, PIK3R1,
GHRHR, ENSG00000224497, FBXO31, AC008555.3, SLC27A6, KANK4, NKX2-6, AMDHD1, ENSG00000230695, NRAV, ENSG00000228323, SF3A3, IRAK1, PPP1R13L, C16orf86, PITX2, COX4I2, SBNO2, FAM99B, DYNC1I2, ENSG00000218363, ENSG00000257800, CKLF, RPL22, ZNF414,
ATXN2L, DHX37, ENSG00000266441, TMEM240, ENSG00000221857, LINC02179, AC005523.1, HEXIM2-AS2, RN7SKP276, LHX2, STON2, COPS8-DT, ZNF833P, ENSG00000264148, MT2A, AC020765.2, CIMIP2C, DHPS, THAP6, SAP30, SLC35E2B, AEN, KCNIP4, MIR33B, AC118553.1,
ENSG00000274547, EXT2, TCF19, TMEM163, FMR1-AS1, POLR1E, FAM228B, DPYSL2, POU3F1, NELL2, PIGC, AP002433.1, ENSG00000235189, RPS2P34, TRPC1, MIR3178, NAP1L1, SLC25A39, VSTM2A, B4GALT6, SPATA20, COPS2, LINC01956, TSPAN31, GFI1B,
G3BP1, TMEM223, PDCL2, HMGN4, MTSS2, ATG4B, DYSF, CEP57L1, HMGCL, MLKL, KTN1-AS1, SAFB, RN7SL736P, ENSG00000271040, AC099786.3, LINC00355, IGF2BP3, ENSG00000278181, CEP83, WNT3, CDK3, MKRN2, FAM181A, HERC3, TGOLN2,
GPR137, PPM1N, SOD2, PLBD2, DIRAS1, SNHG11, MOGAT1, GCSAML, ENSG00000280331, AKNA, AL138831.1, LINC02899, CDS2, CUL5, ROR2, PRRX2-AS1, AMPD3, MIR3143, ZKSCAN1, ANKRD18B, RSAD2, MECP2, ENSG00000271714, BOD1, PJA1,
MAFTRR, C19orf12, PAQR9, SRRM2, AL035427.1, SPATC1L, SLC39A1, RBM48, CERS2, VPS53, SLC25A6P3, RNF115, SEC24C, ZNF132, IGF2, ARMC8, TMEM30A-DT, RPSA, SOCS3, CETN2, LOC100652758, USP3-AS1, THSD7A, UBE2Q2P1, RNASE4,
ROR1, AC007292.2, PNN, ENSG00000225864, AC009403.2, CYP20A1, HSPA12B, TMEM154, TPM2, S100A16, FRMD4B, PLEKHA4, GORAB-AS1, ANKRD27, ENSG00000279809, ENSG00000246982, SLC35H1, STAB1, MTCL2, TMEM221, VWA7, MFF, ENSG00000270084, NIPA1, SERTAD3-AS1,
S100A4, SHROOM4, ZNF460-AS1, ANXA2R-AS1, ENSG00000230955, ENSG00000202099, ENSG00000226864, DBR1, ZSCAN5A, SCAF1, LOC105370670, ANKRD49, MFAP3, NME1-NME2, MAPKAP1, ZSWIM6, C1orf122, UPF3B, TUBB6, SPAG7, ACTG1P25, EIF1, ONECUT1, H2BC7, ENSG00000232600,
MED29, ENSG00000264545, ATM, PELO-AS1, MTMR7, ENSG00000250600, UHMK1, RPGRIP1L, MXRA7, ENSG00000276538, RERE, ENSG00000224795, C3orf52, ENSG00000158747, INTU, LRP8, RRS1-DT, KAT2B, YAE1, SNRPF, CCDC68, GLUL, DUT, ENSG00000260213, EFTUD2,
PRRT2, A1BG, MTA3, OAZ1, TAF9, KLHDC8A, NT5C2, LINC00680, AP000697.1, MRPL40, ASPSCR1, ENSG00000255145, ANKRD2, DGCR8, STK31, AC010319.3, ENSG00000275198, MCCD1P1, NUP205, ENSG00000270666, DDX17, EAF2, ENSG00000184012, LINC00327, HEATR4,
ENSG00000185638, PDLIM3, TTC21B, IPCEF1, ENSG00000253329, PLD3, ENSG00000270419, SLC12A8, ENSG00000274346, CACNB1, SH3BGRL2, ATP6V1D, ENSG00000264187, CFAP65-AS1, CCDC144NL, TNRC6A, SLC61A1, AKAP1, SENP1, SNORD22, DUSP28, HCFC1R1, ENSG00000248727, BCL9L, ENSG00000256720,
ANG, TRIP4, CNPY4, ZNF300, LINC01703, COQ9, PXYLP1, AC010654.1, ENSG00000259799, CHMP4A, CRIM1-DT, ITPRID2, SNORA10, AK9, VSNL1, DNAJB3, CCDC162P, LOC105369147, SLC11A2, AC022509.3, RASGEF1B, AP006621.1, AL162274.1, ARF1, IRF5,
IGFBP3, ARHGEF2-AS2, TRIM62, GREB1, LMX1A, HADHB, RSRC1, TSPAN14, CEACAM1, AGBL5, PLA2G12A, ZNF765, RUBCNL, ENSG00000269471, DCAF5, DTNBP1, CEP112, CXorf38, AC009127.1, LACTB, C17orf113, CRACDL, LACC1, NBPF26, LTN1,
RUSF1-DT, SFXN1, SF3B1, ZFAND4, RPS21, CA4, NRN1L, CFAP298, CLPSL1, INO80D, H2AC11, SEMA3C, NOL9, EXOC7, NUP155, ACER2, EXOC8, ENSG00000281501, ENSG00000218213, AC022146.2, CDH11, ENSG00000258655, PTPRCAP, TAF1C, PNMA1,
PTK7, LOC105371762, C19orf47, DPM1, SNORD23, ENSG00000231208, MRPL14, LINC00471, B4GALNT3, ASCL5, PRMT1, ENSG00000187536, FHDC1, MEF2D, ENSG00000225813, HNRNPD, ENSG00000279700, HSPH1, KCNS2, LOC124905166, PLEKHH2, FRG1CP, LOC105373352, MECR, RTEL1-TNFRSF6B,
DEK, RNF38, Z93241.1, AL162258.2, FARS2, CST6, DDHD1, MIR3127, ENSG00000229435, LMF1, PARP2, IRS1, ENSG00000197582, ENSG00000211683, TGFBRAP1, MIR25, KIF14, Z98885.3, CDT1, PPP1R13B-DT, KCNAB1, LINC02875, SNORA71D, ZNF814, TMEM184B,
LEFTY1, RUNX3, FKRP, PLPP2, ZIC2, PLEKHM1, TIMM10B, MBD1, NUDT17, SNX9, DENND11, FGF5, MIMS2, AC005920.4, RNA5SP417, TMOD3, WNT10A, ANKHD1-DT, GSTT4, AL033539.1, ENSG00000280254, TSSK3, PCLAF, BAIAP3, C2orf76,
MRPS11, C16orf95, PTGES3L-AARSD1, KLHDC7A, PTEN, B3GAT3, ENSG00000124593, TRADD, SPICE1, KIF2C, CFAP46, AC079766.1, PLEKHF2, TRIM37, KATNBL1, SYCN, AC009812.1, PCOLCE, AZIN1, TBCA, LOC105372165, ASCC1, ALDH7A1, MED12L, PRKCSH,
MIR3142HG, APH1B, AC008060.4, FN3KRP, TBX3, ACAD11, ZSCAN12, RNA5SP418, SPAST, BRMS1, MOSPD3, CYP2U1, NDUFB4, CYP27A1, MIR6776, AC104985.1, BLM, ZPR1, CHST1, LINC01342, USP45, MIR6846, GPER1, NCOA4, RNU5E-6P,
AC138512.1, PRKAR1B, ENSG00000260526, IGLV4-69, ENSG00000223403, SCFD2, TSPYL1, CENPU, DDX6, CHRNB1, TRAM1, RPS2P1, APOLD1, LINC00668, RNU6-362P, GCSH, PPP5D1P, FAM222A, UBE2N, KIF5A, NRXN2, CCZ1B, ENSG00000254363, TMEM141, ECI1,
AC009097.4, ENSG00000239985, PUM1, USP15, ANLN, ZNF66, LIG3, CHGA, B9D2, BHLHE40-AS1, SPACA6, SMG1P1, ATG7, ZNF830, IQCH, CAMK1, KLC4, BAHCC1, ADGRV1, AL449266.1, YBX3, RNU4-40P, TULP1, ENSG00000261242, VMAC,
ZNF319, MRPS10, PRXL2A, ERGIC1, ADGRE3, NCKAP5L, IGSF11, ADRA2A, AC243585.2, PDE7B, FAM111B, ENSG00000276784, CKAP2, SMARCD3, AC079790.1, HPS1, NISCH, GZF1, HCK, DFFA, PPP1R12A-AS1, NR4A2, NRP1, ENSG00000280893, KIF1A,
NDUFB5, AC087741.1, CLIC4, RAPGEF5, XRRA1, USP30, AC005486.1, Z99572.1, LOC105372295, PCSK6, HSD17B4, FAIM2, SDR39U1, COMMD6, ENSG00000259531, NOS3, AC010761.6, ERCC4, TGFB3, PKIG, UBE2B, TNIK, ENSG00000255239, CLMB, RFWD3,
ENSG00000267352, VHL, TXNRD2, FFAR4, ENSG00000226747, GPX4, CWC25, PEX3, AC022400.2, STXBP5, ENSG00000260774, TMEM80, CALML6, AC022182.1, USP53, SDCBP2-AS1, PIGZ, AC092811.1, RPS20, MED13L, RNA5SP528, SCAMP5, AGER, UBE2L5, ABCA17P,
NR3C2, ESRP1, BRK1, ENSG00000282199, GIT1, MADCAM1, MST1, TEN1, MAP4K2, SMARCAL1, ZER1, RNA5SP298, ENSG00000280229, ENSG00000233871, H3C10, NEDD1, ALPI, STK26, TXNDC16, ERC2, ZNF395, PDXDC2P-NPIPB14P, GPR158, POLR2B, ENSG00000217643,
PIK3CB, ENSG00000175170, PTGDR, MCCC2, ZNF746, RABEPK, ADAM22, HCG27, ZNF432, JPH3, MRRF, TRAPPC10, ANKRD11-AS2, AC098850.2, MLYCD, STARD10, PCMTD2, AC134349.1, GDAP2, KIRREL3-AS3, RELCH, ENSG00000267475, UCP1, ENSG00000282995, ENSG00000261588,
MTHFSD, TOR1B, HEYL, OTP, RPP25L, AKTIP, ZCCHC14, TMEM182, HAVCR2, INO80B-WBP1, FOXD3-AS1, DBT, TFIP11-DT, KBTBD8, DAXX, DPY19L1, SERPINE2, ENSG00000260057, RN7SL2, BAK1, SLC35A5, SH2D3A, DLG3, SLC38A4-AS1, OTUB2,
SNORD104, FBXO15, GAS1RR, RHOT1, MIR124-1HG, HADHA, AGK, MCM9, AMBP, CTNNAL1, AP000640.1, AC008572.1, FBXO39, DBNL, AL596087.3, MROH3P, DBF4P2, SURF2, TLCD4, ENSG00000269139, AC009686.2, TOR1A, ADH5, PRLH, PCNX1,
PPY, SLC35F1, USP4, TGS1, BOLL, ENSG00000268434, KCNH4, AL691482.3, PLXNA1, RBM26, RMC1, AC074050.2, LOC101928295, AP002807.1, AC073263.1, MTRFR, ABHD15, FAM199X, RNU2-63P, AC134772.1, PRR19, AL136982.7, DYNC2LI1, GSE1, TMEM43,
KDM5A, YWHAZ, TUBA8, PTMA, RHEB, RBM15-AS1, POM121C, BAIAP2-DT, MNX1-AS2, BACE1, ENSG00000261054, DHRS4-AS1, DPM3, YY1AP1, TMEM132E, CEP85L, ENSG00000258325, CREBZF, ENSG00000279806, FO704657.1, RPL3, MT1G, STRADA, CIMAP3, ENSG00000267336,
ROCK2, AC010319.5, CHRNA3, PPIL3, ARHGAP6, ENSG00000235698, RPL13P5, AC136475.5, ARAP1, MUC3A, ANKRD40, RUFY1, L2HGDH, NSL1, DQX1, AC069213.1, MORN2, CKAP5, ANGPTL8, ENSG00000215158, AL161756.1, UBA7, ENSG00000214330, DHX15, RIGI,
ENSG00000253618, ENSG00000197182, SLC46A1, SH3GLB2, CFAP300, AMER1, LOC100506235, PDGFC, JPH4, CHMP2B, ZNFX1, CLDN5, IFNLR1, NLRP1, ENSG00000263917, RBM12B-DT, ENSG00000226435, RPPH1, ENSG00000235861, ENSG00000164053, LEPROTL1, ENSG00000253384, PAQR6, KIZ, RHOB,
SSB, POLR2G, SPRED3, ENSG00000278999, HDAC4-AS1, ENSG00000213160, ENSG00000272502, GNB1, PPP1R16A, ENSG00000241069, AC016738.1, GCAT, FGF4, YIPF4, NUMA1, DACH2, PAM, RPS28, MIR4256, ENSG00000247324, ENSG00000259416, ABCC12, CEP19, LOC100129215, GDF5,
ENSG00000231909, BX539320.1, CDIP1, ENSG00000230046, AC013726.1, AC100791.2, LY6G6D, NOB1, PPP1R26, DGUOK, AC010205.1, LOC105371240, ATXN3, PROSER2-AS1, CFAP73, RBM47-AS1, ABTB3, TNS4, AC009955.3, NMNAT1, GON7, STAM2, CLUL1, FAM241B, DMRT3,
AIMP1, ZFP64, LOC124900637, PPM1F, TRIM14, ENSG00000271727, AL132819.1, SH2D6, NOAZFP, NOG, AC099552.3, WDR5, TPBGL, IL11, CCNE1, MPC2, PPM1L, NOP16, PEA15, HSF4, MIR4508, MAP6, ZNF397, ENSG00000228327, SNORD59A,
BATF3, ZNF446, STAMBP, OVOL2, GFUS, CACYBPP3, AL355490.2, ST6GAL2, SPDYA, ENSG00000164616, ZNF564, ENSG00000276722, CCDC92, ELP6, HPRT1, SLC2A9, RTN4IP1, CLK1, ADGRL1-AS1, ENSG00000280429, CNR1, SIPA1, KIFC3, ODAD3, ENSG00000243352,
VPS35L, AL139424.1, ERH, WTIP, PIK3C2A, LOC100420083, SEC61A1, UBA1, RAB36, MT1M, DDX11, COMTD1, ENSG00000259003, LINC01818, SDC4, UFD1, DYNC1LI1, ABT1, HAUS2, ALKBH4, ENSG00000230832, UBL7, SMYD3, ZNF619, CLEC16A,
FAM241A, MRPL20-AS1, ODC1, SLC26A11, OPTN, ACTN1-DT, ZZZ3, ENSG00000272556, LRRC41, TMEM170A, IER5L, ENSG00000225506, NDUFB2-AS1, LOC100507053, ACOT11, SCAF8, AC006487.2, H2AZ1, FAM240C, PPIP5K2, EPC2, ENSG00000250299, MRPL58, ZNRF2, MBD5,
RPL13A, TMBIM4, IFI27L1, AP3M1, LINC01168, NBR1, SOCS1, AC006547.2, EMC10, ENSG00000258107, ING2, HSPA1B, CCER2, TAFA2, PBX3, NFIC, MAPK6-DT, SPECC1, PIGW, CHADL, CCNYL7, PRKY, HTT, RAB18, CDC37,
AC008608.2, TSPO, PHF1, LRFN5, TUBB2A, AGMAT, GALNT1, RNU7-27P, AL121672.3, TMPO, ENSG00000230866, ENSG00000253917, ENSG00000264714, TACR1, AL928654.2, SLC16A8, BCL6, CDC42BPA, OSGEPL1-AS1, TBC1D17, TGIF1, AP005901.2, DCTN4, HINT3, RNU6-2,
HSD11B1L, LMBR1, ENSG00000269749, SLTM, DES, ENSG00000234699, ENSG00000226419, IFT74, RPS4X, SLC35A2, GAS5, SLC22A16, N4BP2, ZBED8, ATMIN, TSSC4, ZFP36L1, RPS10P5, SMARCA2, DNAAF4-CCPG1, ZNF420, RBM4B, PPP2R3B, ALOXE3, MXD3,
H2AC10P, RAB11B, ATP6V0A4, SPTAN1, SLC16A6, H2BC5, RAB7A, TOPBP1, BCAS3, ZRSR2, ENSG00000244627, ENSG00000279172, BRF2, FAM20C, ALG8, RBBP6, SIRT5, AC010997.5, SNORA57, TBC1D1, BOLA3, FAM13A, CDC42SE2, PCSK7, L3MBTL1,
DIPK1C, SIX5, MYPOP, TM6SF2, ENSG00000272663, LOC100421658, ENSG00000236867, C1QL1P1, RPP14, ADGRE2, AC010320.1, FOXF1, ERI1, BBS2, URB2, ZNF598, TSC22D4, IGLV1-47, CCDC106, ENSG00000237423, INTS14, GSTO1, C18orf54, SLC2A14, FMO5,
ENSG00000231715, ZBTB11, FCHSD2, AC067750.1, RTF2, SLC9A4, RABGEF1, RAB26, F11-AS1, FBXO22, CASP7, ESCO1, ZBTB45, MEX3C, TBC1D32, SPOP, ZSCAN30, TMEM258, C6orf62, ENSG00000233255, ENSG00000270393, ENSG00000283151, ENSG00000151611, ICAM4-AS1, APCDD1L-DT,
GFPT1, HK3, KARS1, AC008738.6, ENSG00000259413, LOC124902108, CANT1, RHOG, ATG10, FAM229B, WAC, ACTA1, SYNCRIPP1, PLOD1, ENSG00000279140, FNIP1, PDE4A, RN7SL585P, SLC4A10, TXNDC11, CCDC12, LINC02818, CAPG, SF1, WAS,
LRRTM1, RNVU1-21, HMBS, BCL7C, AC012574.1, CDC123, RIC1, ARHGAP42, LRRC37A5P, ENSG00000256206, DYNC1LI2-DT, TWF1, ENSG00000272710, BMAL1, BAIAP2L1, NT5DC2, ADD3-AS1, C4orf33, RECK, NEK2-DT, FAM162A, DRC4, SRRT, SLIT1, LINC01586,
ENSG00000224647, AL353622.2, ENSG00000253364, CCDC61, MIR185, HRC, SLC25A24, SPOCK1, CUL1, MTMR14, LYSMD1, ENSG00000223473, CLSTN3, AL354919.2, USP12, IL17REL, VESTAR, SNUPN, NPHP4, ZNF710-AS1, PPP6R2, TBC1D13, MYADM, CDC34, C1QTNF2,
RFXANK, JOSD2, PDHX, MIR2113HG, UBE2E1, AKR7A2, AP3B2, ENSG00000139323, MDGA2, KRTAP5-AS1, EIF1B, ENSG00000188365, STRADB, DMPK, TINAGL1, MIDEAS-AS1, RBBP7, OLFM1, MIR3193, ENSG00000157306, PINX1, ENSG00000254854, ENSG00000269859, SEC11C, RTKN,
ILF3-DT, LINC02987, ICAM1, APOE, ENSG00000277694, TXNL4A, ENSG00000277013, RHBDF2, GPR37, PHTF2, RFPL2, NRP2, ZSWIM2, MIR212, SCAF4, CD63, ENSG00000247735, ZFYVE26, PHKB, RCAN3, AP4B1, LRATD1, NFYA, CALM2, AL160291.1,
CFAP206, G2E3, TMEM201, ZKSCAN2-DT, NANS, ENSG00000272459, NUDT19, AGO3, UBR5, SLC35D2, IL12A-AS1, ADAMTSL3, ENSG00000270149, PTPRE, CIDEB, MMP7, SNORA17A, AC138028.4, ANK2, MIR6786, NRG2, ENSG00000224097, LTBP1, MRNIP, AC009065.1,
AL611929.1, THEM5, PIP5K1B, ENSG00000280327, H2BC13, RPS6KA1, CNTNAP5-DT, LIAS, AC108002.1, ME3, ENSG00000251604, HMCN1, TMEM65, HYAL2, THRB, SLX4, NPLOC4, PLAG1, PSMC3, TLCD3B, LOC124904154, EIF4EBP3, LDHA, LIAT1, RHBDF1,
C2orf42, ECEL1P2, EPS15, LCDR, ZRANB2, FPGT-TNNI3K, RNF185, ENSG00000115239, SLC25A34, DMXL2, COMP, ACSS3, AC010907.2, SWI5, METTL6, MIB2, AC073842.2, RAD50, ARHGEF7, TXNDC17, RAPGEF1, HLA-H, CELF5, MCF2L2, IL17B,
ENSG00000229388, ELMOD1, VPS54, ENSG00000231147, ZBTB40, AL732437.1, JAZF1, PQBP1, SGSH, GNG4, HENMT1, PTCD3, UGDH, SPTBN4, FLT4, CCDC181, TMEM120A, LOC102724877, H2BC10, KCNIP2-AS1, TSSK6, AC126177.3, ANXA9, PKD1-AS1, EPHA3,
H1-10, AC073263.2, SLC36A1, B4GALNT1, STPG2, RNU2-4P, CCDC183, SLC7A6OS, DOCK7, LINC01730, LRRC75B, ENSG00000260498, RTN1, C8orf48, C6orf52, AP002478.2, FAM133B, CLN3, ENSG00000215464, AL121906.1, ENSG00000260641, TLCD2, DOHH, COL2A1, POLI,
ZBED11, L3MBTL3, STX16-NPEPL1, AC233992.1, LOC124904965, CYP26A1, LAMP2, OGFR, WDR90, BRCC3, HARS1, FAR2P3, ENSG00000240063, GALNTL6, ENSG00000279369, PHF2, SLC25A26, MPHOSPH9, ECSIT, ENSG00000228037, SQLE-DT, STRBP, NANOS3, ENSG00000225371, AZI2,
CCT8, PAX9, ZNF518A, GNS, ACIN1, ERCC6L2-AS1, GTF2H1, C8G, HDAC11-AS1, SERPINE1, ZC3H8, ENSG00000283332, LINC-PINT, ASAP3, ENSG00000267228, ZFP41, LGMN, HAS2-AS1, RPA2, AL035691.1, ATP6V1G1, PCDHGA11, TICAM2, CYP2D6, IFITM10,
MET, MAL2, ENDOG, ABHD14A, RABGAP1L, PRDM11, HROB, ATAD2, GSDMB, LRRC61, SUCLG2, PARP1, ENSG00000229862, STXBP2, ENSG00000228709, IKBKG, ENSG00000270706, LOC102724023, NACC2, ENSG00000233717, PLEKHN1, ZFAT, DENND6A-DT, LINC02985, RPGR,
ZNF703, UHRF1, NR1I2, MIR4540, ARHGEF25, RRM1, ZNF696, ENSG00000230289, ENSG00000278922, LRRC58, TOLLIP, AL049569.1, SRCAP-AS1, ANKAR, MIR93, PSMG3-AS1, FUOM, IRF2BPL, DGKK, LETMD1, ENSG00000226986, LINC02761, P4HA2, RNU2-37P, GALNT6,
YAE1-DT, E2F8, POLR2I, ELF3, CSNK1G3, PCDH10-DT, AKAP8L, FAM32A, ENSG00000274396, ZNF559, MFSD1, INO80, POM121, ZNF490, ENSG00000276609, CD109-AS1, PPP2R2A, UCHL5, NYAP1, VILL, SET, NACA, LBX2, ENSG00000255330, CTR9,
CYB5R3, ZNF620, CLVS2, SYCE2, CADM2, ENSG00000280916, PTRHD1, CHCHD5, SCAMP2, AP4S1, PRIMPOL, DCAF7, C1orf74, ABHD16A, RNF144B, PBX2, UBXN1, ABCB8, TTC34, MPRIP, H2AC25, AC026803.2, UBE2G1, MSL3P1, IRX1,
ASAP1, PTPA, LINC01356, HTR5A, YPEL3, ENSG00000176933, FLT3, LINC02908, MT-ATP8, MTAP, ZDHHC19, CCNB1, RMP24, ARPC5L, FOXO3, UTP6, GBA2, DDN-AS1, FHIP1A-DT, FZD4, IL17RB, RNU5A-1, PPP1R14B, ZBTB46, ZMAT3,
NOC3L, AL157414.1, LMO4, HES1, RNASEK-C17orf49, TMEM161A, CBARP, KCNS3, SH3BP5L, SPMAP2, RALGAPA1, ENSG00000279711, SCUBE1, TATDN1, RMDN1, LANCL1, UQCRQ, DZANK1, VEGFA, EBF4, NOC2L, AC132872.3, CIC, PSMD9, GVQW3,
S100A11, DDX42, NRSN2, COA1, HDAC11, ADARB1, RWDD3-DT, PGLYRP1, PXDN, METTL15, ENSG00000223669, TMEM50A, OBSL1, MBD6, SRR, SCGN, STX11, ZNF185, NHERF2, LOC124906196, EEF1E1, KLHL36, LRRC37A3, SH3BP5, MEN1,
ZNF786, HIF1A-AS3, PARPBP, HACE1, AP006287.2, ATP5F1B, DHRS3, STYXL1, INCENP, SPSB1, MYO1F, ACHE, H2BC21, PMP22, ASTL, GPR75-ASB3, LINC01126, KCNQ1, SMARCAD1, MGA, TFB1M, ZNF37A, DLK2, RARS1, ENSG00000265818,
VPS29, TAF7, DDX19A-DT, ST3GAL6, ELOA, GALT, ENSG00000276412, LTV1, PRR14, SERPINB6, SYNGAP1, DNASE1, ENSG00000253553, TSPAN7, CACNA1E, LNX2, CASC3, PRRC1, ABCA3, AC026191.1, YPEL2, SMARCA1, SSC4D, HELQ, TULP4,
IRF7, AC112907.3, STMN3, RPRD1B, METTL24, MAP3K5, DDX55, AC012150.1, CYP21A2, VPS51, ZSCAN2, SLC6A1, ENSG00000224963, ENSG00000226944, ENSG00000271888, LAMTOR2, PLS1, DRC9, AC112907.1, ZNF652, STARD8, TK1, SARS1, MAP4K3, AL133346.1,
HOTAIRM1, EPB41L4A, ENSG00000279693, RPS27AP4, DRAXIN, LINC00957, AC008870.3, LAMTOR1, NME6, PCIF1, FBN3, IMPDH1, ENSG00000278667, MYO18A, BCR, CYB5D2, EIF1AX, CALCOCO2, ZNF740, ADCK1, SFI1, CHST10, MCM2, LOC100128833, LCA5,
CRTC2, LINC01132, ZNF236-DT, GABBR1, CAPS, RETSAT, NIM1K, MEIG1, TTL, PGS1, ARMH4, EMID1, PRR5-ARHGAP8, ENSG00000224323, ATP5MC1, VPS37B, PIK3IP1, CAMTA1, ZNF266, TMEM72, PRAM1, TRAPPC14, RARRES2P5, ZHX3, CCDC7,
ENSG00000259827, LOC730668, SLC6A15, ZNF43, TIPARP, IFT25, CD46, SPNS2, LOC100288637, ITGB8, OTUD5, LIM2, DOCK5, MIR6781, YTHDF2, FAM174A, DNAJC13, EPHA6, ENSG00000280266, VIL1, SEPTIN7P2, SLMAP, MOB2, POLN, PRRC2B,
PPA1, DEGS2, SLC49A3, HLF, AXL, LOC127814295, TMEM235, ZCCHC7, EFR3B, CWC15, CCDC47, RAP1B, HOOK3, ARHGEF39, TENT5C-DT, TSPAN4, TTC14, PROZ, ALKBH6, ENSG00000278334, ENSG00000200084, ILKAP, PDLIM2, AHDC1, KDM4C,
GGT1, EIF3G, TRPS1, LINC01381, MBD4, SCAPER, TAF5LP1, NAIF1, COPB2, CROT, FEM1B, LRSAM1, PTCRA, ENSG00000268230, PTPRM, GSX2, PPP4R4, DSTNP2, ENSG00000213073, ENSG00000260475, DYRK3, TJAP1, ESPL1, F2RL3, ZPBP2,
TRIM4, ZNF70, TF, LYRM4, SREBF1, FERMT1, ZNF606-AS1, GAREM1, PALS2, SPCS3-AS1, PRSS22, GHITM, MTFMT, TFB2M, BCS1L, ENSG00000224441, PURA, TSPAN5, AC015802.4, RAB11B-AS1, MORN5, MIR4999, ELMO2, MAF1, MCAM,
RUFY4, LIMK2, AC022098.4, RBMX2, LMOD1, ATP6V1B1-AS1, RP9, FRAT1, AC020656.2, GLMP, OSBP2, AL121761.1, SCYL1, TMEM237, TAOK1, MIR128-1, CENPA, RELL1, AC006441.3, SLC35B2, TBXAS1, ENSG00000277108, SMIM19, FITM2, RAD52,
PHYHIPL, ZNF784, SWSAP1, AVPI1, ABCG5, SMAD7, AKT1, NTN1, RCHY1, TMEM45A, RNF166, CROCCP2, TMEM229A, WWP1, ENSG00000250715, AC025030.2, KIF27, TIMM10, HELLS, LINC01864, ENSG00000213783, KAZALD1, REEP6, TFIP11, FLVCR2,
DTL, PRDX1, ZNF597, ENSG00000214347, SOX5, ENSG00000251445, KAZALD1-DT, CMTM2, FHIT, CTPS2, SLC1A7, ZDHHC5, ERP29, RABL3, PTPRA, SIM2, PDGFD, TSPAN9, RN7SKP130, RPS6KC1, ENSG00000246095, KHK, ENSG00000182621, AC025857.2, MFNG,
TGFB1I1, SERAC1, TNRC18, MIR339, GTF2A2, GSAP, LOC101927993, NDUFA2, H1-5, ZNF700, CRYBG2, MAP3K6, PLXNA2, USHBP1, DUSP3, ARHGEF2, PILRB, ZW10, MPDU1, ANKRD20A5P, RDH5, PPHLN1, RPS15, PIGO, FNTA,
KAT8, NFIA, FAM234A, RBM25, BTBD8, TSG101, LINC02125, RHOBTB1, PARAIL, HERC6, ACO1, ACY3, NDUFS7, MYO1D, ECHS1, LINC00106, LOC100996437, SAXO4, PABPC1, NGF, HTT-AS, ENSG00000253885, AP006621.4, ARHGEF10L, GDE1,
ANKRD33, POGLUT1, ENSG00000272139, TNK2, IMPDH1P10, RHBDD1, DNAJC8, ID3, SMARCD2, ETV7, ENSG00000249249, ZNF398, ZNF850, MIR219A2HG, MTF2, SCMH1-DT, DOCK6, RPS2P8, TXNIP, RMND1, CCNG2, TERF2, HERC5, SSBP3, ARPP21,
ZNF407-AS1, MDK, TIPE3, LINC02739, SMARCD1, AP000721.2, ARL6IP4, RARRES2, NAPEPLD, TUBA1B, ENSG00000267737, MIDN, SPATA18, ZBTB14, IDH3G, AKIP1, HMCN2, HMG20B, ENSG00000258017, PLCL1, MRM3, AL360181.1, TMEM67, HMGA1, AC104123.1,
SDF2, IGDCC4, F11R, NRF1, ENSG00000273784, COPZ1, TMEM116, ZNF571-AS1, ZNF41, SNX8, INSIG2, TMEM45B, GK5, PACS1, GRK5, MCEE, CADPS, DPH5, PSMF1, RNF25, ENSG00000244300, FUCA1, TMEM210, SEL1L2, ACER3,
ENSG00000236890, ENSG00000268083, DKC1, AC138028.3, TINF2, CAMK4, ENSG00000251161, SLC25A48, MPC1, ENSG00000233937, ALDH1L1, RTL10, PHLDA2, IRGQ, LLGL1, ENSG00000280419, FAM47E-STBD1, ENSG00000228485, IGFALS, ENSG00000225098, GJD3, MIR6855, DBP, ENSG00000225774, HEBP1,
ENSG00000218676, SETMAR, RNU6-225P, PPM1B, ZNF529, XRCC4, TEF, AAAS, ARHGAP29-AS1, ENSG00000233155, ALG9, DUSP13B, ENSG00000267321, GLOD4, ENSG00000254481, ATP11A-AS1, AC211476.2, MGMT, PLEKHA6, PDCL, PDLIM5, DHX8, ENSG00000234509, ZFAND3, DNAJC5G,
ABRAXAS2, PXDNL, LOC101927495, WDR31, RGS14, LOC105372988, FANCM, ENSG00000257545, MSX2, PARP16, MEGF6, TAL1, MAGOHB, ENSG00000257135, TM9SF3, TEFM, ENSG00000267322, LOC124904048, HERPUD2-AS1, FBXL13, ZNF561, DNASE2, PRPF19, DEAF1, DCTN6-DT,
MIR5088, OBI1-AS1, FBXL18, SLC26A5, SMOX, KLHL32, SNORA5A, TMEM11-DT, DHCR7, KIAA0513, PSMB1, AC008735.2, CLHC1, NICN1, ENSG00000229020, MUS81, HMGN5, ENSG00000279495, ENSG00000176124, MED14, TOX, BOLA2P2, ICMT-DT, CECR2, FAM178B,
ISY1-RAB43, NKAIN3, DET1, PXMP2, FBXO6, SNHG7, PMPCA, COPS8, CACNA2D2, MLF2, LRRC8D, ENSG00000145979, ENSG00000273724, CEBPB-AS1, RNU11, ENSG00000235159, RAG1, MIR1343, TMEM200B, GMPPA, ZGRF1, AC127496.5, PHOSPHO2, PPIL2, ANXA3,
VPS9D1-AS1, AK5, SWT1, MRPL19, KCTD16, ERCC8, SP1, PTPRK, CAPN12, DLST, TMEM150C, BMS1P4, NOXO1, FAM163B, AL162713.1, NPB, ZFTRAF1, ENSG00000267594, AATF, ENSG00000281348, ENSG00000254333, ENSG00000267170, FGF22, ARHGAP12, CSRP1,
ENSG00000228956, NMNAT3, SS18L2, ENSG00000238166, MAB21L4, AC011498.2, SLC39A14, PROCR, ENSG00000279613, ZFR2, BBX, CLDN1, SLC16A5, FTSJ1, NARS2, SPATA41, CNKSR2, RFX4, STAT3, BICRAL, B3GNT7, SNHG3, DENND4A, SLC35E1, AMZ2,
APOM, AC093152.1, MIR378D2HG, FEZF1, SOX21-AS1, COL9A1, TMEM209, KLHDC7B, HNRNPL, CLIC3, TMEM123, TTI2, BBC3, KHNYN, MCIDAS, TLCD1, MGAT4D, MCFD2, SLC5A1, EPM2A, AC079305.3, RNA5SP242, INF2, AC092944.1, ENY2,
DICER1, GSX1, PSPC1, KDM1B, NDNF, PALS1, ELOVL1, ANKRD36C, SLC22A23, MHENCR, SLC12A4, RHOC, ANKRD20A3P, DYNLL1, SLC25A20, ENSG00000264655, OPRK1, RMP64, CNTNAP1, GAS2L3, WFDC2, POLA1, CCNDBP1, HARBI1, ZBTB8B,
MPLKIP, AC142472.1, SLIRP-OT1, AC040934.1, MT-ATP6, PROS1, ITGBL1, CCN3, NRBP2, LIPA, GTPBP3, SNU13, AHRR, MX2, PGRMC2, MYH14, LRCH1, PLK3, PMS2, SNHG4, ENSG00000243491, NFKBIZ, ITM2B, CLASP1, SMG7-AS1,
AL162412.1, HYAL3, TCP1, NOL4L, SIRT3, CLCN3, ENSG00000271443, DAAM1, SMPD4BP, MAP2, DPF1, AL139412.1, ENSG00000227262, NFKBIE, BUD13, STPG3, ING5, KRT24, SMOC1, TOMM22, AL645941.3, HHATL, ENSG00000271938, PLGRKT, SAT1,
TIMELESS, AL355075.4, CCSAP, EDEM1, LRRFIP2, AC125807.2, PARP8, IL17RC, RPL7AP34, NAPA, PEX14, ANKEF1, ENSG00000259341, CEP57, ENSG00000281808, ZNF644, SLC43A1, AP4M1, NAGA, IPO9-AS1, AC008738.3, ENSG00000261395, CDC20-DT, E2F7, TBC1D8-AS1,
FNDC5, CHD2, SSR4P1, AL356489.1, PROC, MGAT1, NKAIN4, RNA5SP488, CARS1, ACOX2, ACTR1B, NR0B1, ENSG00000270024, NCOR1, LINC01409, POLDIP2, PPM1A, AL359878.1, SLC22A6, ENSG00000226121, RBBP4, SHPRH, ENSG00000223935, ZSCAN20, ENSG00000260443,
PRAG1, SAP18, PTPN4, ENSG00000241146, ENSG00000280187, POFUT3, ENSG00000227799, CNGB1, CAPRIN1, ZNF628, CLEC4G, AC005786.2, POLR1H, SETD5, TREML2, CC2D2B, HCG4P8, ENSG00000131982, DLG1-AS1, AC002310.4, MIR4739, PPP1R2, TEDC2, ENSG00000227508, DHX58,
POU4F1, ADAT1, BAP1, FZD5, AC040174.1, DRC1, ENSG00000240429, PUF60, STEAP1, CCT2, KCNS1, PARD6G-AS1, ETNK2, AC026471.5, ENSG00000229785, ZNF641, EXD2, CA14, ENSG00000261485, MISP, ZBTB48, APLP1, LRRC23, SLC22A11, SULT1A2,
STX6, IL23A, ENSG00000274259, ENSG00000258674, SEZ6L2, INS, RN7SL209P, PLAC9, ARHGDIA, OXA1L-DT, LOC124902769, FGFR4, EAF1, PPFIBP1, ACVR2B-AS1, MED23, ENSG00000256073, ALPG, SPSB3, ENSG00000270344, PRDM6, ENSG00000236168, MAPK8IP3, ZNF331, IVNS1ABP,
C1QC, LBHD2, GGH, SMKR1, AJUBA, KAZN, SSPN, RNU6-1005P, OTOF, H2BC8, NEK3, KAT2A, UNC45A, ABHD4, PRF1, C1RL-AS1, HERPUD2, PPP6R1, CHST11, FAM216A, NLGN2, PFDN6, ENSG00000206417, TFR2, SH3PXD2A-AS1,
LPCAT2, STARD9, ENSG00000245322, AKT2, AL390816.2, NFKB1, MCPH1-DT, DALRD3, ENSG00000227775, RC3H1, PLBD1, AC016737.2, CASTOR1, PTBP1, XRCC2, ENSG00000226510, GRM2, SP9, PTPRD-AS1, WDFY3-AS2, CCT4, PEAR1, ATP6V0E2-AS1, RANBP6, RAX,
SEC61G-DT, NCOA7, ENSG00000272162, TMEM132B, ARID4A, MINDY1, BLVRA, ST3GAL4, SELENOM, AL356488.2, VN1R70P, AP1S1, IGLV3-12, PTPN21, SH3BGRL3, SERGEF, C13orf46, RBM27, GABPB2, KCNQ2, TEX53, ENSG00000256248, ENSG00000283430, ARNT2-DT, SMARCA4,
UFSP2, ENSG00000250507, SNORD55, ATP13A2, TTLL10, RPN2, TUBA1C, ENSG00000280241, SGO2, ENSG00000245768, EFEMP2, PDLIM7, GMPPB, PTPRU, RNASEK, PSMA7, ABCG1, GFM2, SLC22A31, FXN, TAMM41, NCOA5, ESR1, TCF3, CDK20,
LSM5, KANSL2, DENND2C, PCM1, MLST8, SSR4, SNORC, PEBP4, ARMH1, ZNRF3-AS1, AL360012.1, PRICKLE1, MKX, ENSG00000231747, WDR41, AGRN, ABCF1, RAB11FIP2, LINC01607, RASSF4, PRKCG, MRPS27, RGS17, CDC37L1-DT, TBC1D24,
KDM2A, ANKS1A, MGC16275, ENSG00000246889, RASSF6, SNRPE, CHKB, ENSG00000227766, CENPX, MKRN1, RMI2, CTNNBL1, DIO1, AC007663.3, DDAH1, SORCS2, ALG1, P3H2, FER1L4, IK, ENSG00000259467, ENSG00000236355, RAMP1, HRH3, SPATA7,
SV2B, ENSG00000233347, TPSG1, RBM14-RBM4, PRSS8, MT1E, ADPGK, ZNF774, AC073957.2, RNF123, TBXA2R, PRPS1, ENSG00000258959, CKAP2-DT, SMIM5, SLC17A3, ENSG00000167807, TPD52, ZNF559-ZNF177, AL132857.1, STAG3L3, EWSR1P2, MASP2, SMTNL2, NFU1,
CENPBD1P, FOXC1, ENSG00000242147, ARRDC2, ARHGAP11B-DT, FOXA2, SLC25A29, NAXD, SPRY2, DBNDD1, LHX1, ENSG00000279491, ENSG00000227110, LINC02481, ENSG00000225938, AL022313.4, MINDY2, TASP1, MKS1, SLC39A11, ELP2, ADGRA2, ZBTB22, ENSG00000181222, AP5B1,
PPP1R14B-AS1, METTL25, KIF12, CNTLN, ATF7, WDR35-DT, CYP4F22, GOLGA4, RRAGD, CLDN19, DNAJA3, ENSG00000271949, IL4R, SENP3, ENSG00000270876, SAMTOR, RAB39A, ENSG00000266929, EPS8L1, ENSG00000214439, NSUN4, PARS2, ENSG00000224086, HLA-DMA, FRMD6-AS1,
PLBD1-AS1, NNAT, ENSG00000249599, VAMP8, YIPF7, MAP1S, WNK1, ENSG00000234494, DDX31, PLP2, MCRIP2, RNA5SP387, ENSG00000273025, ARL14EP, AP1G2, LINC03011, NFYC, NAAA, ENSG00000232480, ENSG00000273189, SNORA24, RAB20, CSPP1, PIKFYVE, ENSG00000274605,
MST1R, ENSG00000262831, NAA15, ZNF706, NR2E1, PGBD2, FBXW8, PBK, LSM12, CFL2, ENSG00000272438, IGF1R, AL023881.1, NEXN, GAS7, FAM151B, CHERP, KANK2, EGFR, TUBGCP2, Metazoa_SRP, ENSG00000227028, RPA1, PSPN, ADAM8,
GDI2, SUGT1P4-STRA6LP-CCDC180, CTBP1-DT, OLFML2B, ENSG00000224680, STK17B, LMNB2, POTEH, ENSG00000244573, AMH, SNORA21, SLC1A2, LLGL2, ARL6, CACFD1, ATAD5, DLD, CDK10, ENSG00000257341, LTB4R, NSRP1, MED24, EVA1C, FBH1, ENSG00000224321,
PODXL2, AC022613.2, FLNB, DGLUCY, BCAT1, C8orf34, PLRG1, RAPGEF6, TSC2, ANKH, AL596094.1, LIME1, ITGB2, BCDIN3D, ENSG00000204053, POU5F1P4, SH3BP2, DRAM1, ENSG00000276675, MIR933, TRPC7-AS1, EFCAB5, PPP1R2B, ILDR2, ENSG00000264404

Factor: TAF15 (TATA-box binding protein associated factor 15)
